# bepridil

Organism: Homo sapiens
Source: DSigDB
Evidence: PubChem bioassay activity

Targets (4):
- IDH1 (isocitrate dehydrogenase (NADP(+)) 1): Potency 12.5893 uM
- GLS (glutaminase): Potency 2.2387 uM
- EHMT2 (euchromatic histone lysine methyltransferase 2): Potency 10.0 uM
- TDP1 (tyrosyl-DNA phosphodiesterase 1): Potency 5.3097 uM; Potency 8.4153 uM; Potency 10.0 uM; Potency 12.5893 uM
